# Abnormality of muscle size

Organism: Homo sapiens
Source: Human Phenotype Ontology gene annotations

Abnormalities of the overall muscle bulk based on clinical observation.

Genes with this phenotype in their diseases (1):
- GRIA3 (glutamate ionotropic receptor AMPA type subunit 3): X-linked intellectual disability due to GRIA3 mutations (ORPHA:364028, occasional)

Further genes annotated to more specific terms (262):
ABCC8, ACTA1, ACTB, AFF4, AGA, AIP, ALG3, ALG6, ALG8, ALG9, AMPD2, ANO5, AR, ARCN1, ARHGAP19, ARID1A, ARSB, ATP2A2, ATP6V0A2, ATP6V1B2, ATRX, B3GALNT2, B4GAT1, BAZ1B, BIN1,
BUD23, CACHD1, CAPN3, CAV3, CAVIN1, CCDC47, CDCA7, CDKN1C, CHCHD10, CHRNA1, CHRND, CHRNG, CHUK, CIDEC, CIZ1, CLCN1, CLIP2, CNBP, COL4A1, COLEC11, CPSF3, CRPPA, CUL4B, DAG1, DHX16,
DLK1, DMD, DNAJC30, DNM2, DNMT3B, DPM3, DUOX2, DUOXA2, DVL1, DYSF, EEFSEC, EHMT1, EIF4H, ELN, ERLIN2, FAM20A, FBN2, FDX2, FEM1B, FHL1, FIBP, FKBP6, FKRP, FKTN, FLNA,
FLVCR2, FOXE1, FOXG1, FRG1, FUCA1, GAA, GeneID:105259599, GLB1, GLE1, GMPPB, GNE, GNPTAB, GNS, GPC3, GPC4, GPR101, GTF2I, GTF2IRD1, GTF2IRD2, GTPBP1, GTPBP2, GUSB, HACD1, HBB, HELLS,
HESX1, HEXB, HMGCR, HNRNPK, HRAS, HS2ST1, HSPB8, HSPG2, HYMAI, IDS, IDUA, IFT140, IGF2, IL6ST, INPP5E, INSR, IPO8, ITGA7, ITPR1, IYD, JAG2, KCNA1, KCNH1, KCNH5, KCNJ11,
KCNMA1, KCNN3, KCNQ1, KCNQ1OT1, KDM2B, LAMA2, LARGE1, LHX3, LHX4, LIMK1, LIMS2, LIPE, LMNA, LMX1B, LRRC7, LTBP4, MAN2B1, MAN2C1, MAP3K20, MAP3K7, MBD5, MED13L, MEG3, METTL27, MFN2,
MICU1, MPZ, MSTN, MT-TE, MTMR14, MYF6, MYH7, MYL2, MYMK, MYMX, NCF1, NEK9, NKX2-1, NKX2-5, PAX8, PEX1, PIEZO2, PIGS, PIGW, PIK3C2A, PIK3CA, PLAAT3, PLAGL1, PLEC, PLIN1,
PLXND1, PMP22, POGZ, POLR3A, POMGNT1, POMGNT2, POMK, POMT1, POMT2, POP1, POPDC3, POU1F1, PPARG, PQBP1, PRKAG2, PROP1, PRPS1, PSMB8, PTEN, RASA1, RBM8A, REV3L, RFC2, RMRP, RNF125,
RNU2-2, RNU4-2, ROR2, RTL1, RXYLT1, RYR1, SAA1, SALL4, SCN4A, SELENON, SETBP1, SGCA, SGCB, SGCD, SGCG, SHOX, SIL1, SLC25A1, SLC26A4, SLC5A5, SMAD4, SMARCA4, SMARCB1, SMN1, SMPD1,
SNIP1, SNX14, SPG11, SRY, STT3A, STX1A, TBCK, TBL2, TBX3, TBX5, TCAP, TG, TGFBR1, THRA, TMEM270, TPM2, TPM3, TPO, TRA2B, TRAF3IP2, TRIM63, TRMU, TRPV4, TSHB, TSHR,
TTN, UBE3A, UHRF1, UNC45B, VAPB, VPS33A, VPS37D, WNT5A, ZBTB24, ZEB2, ZFP57, ZFX

Identifier: HP:0030236
Parent terms: is a Abnormal skeletal muscle morphology
Child terms with annotated genes: Aplasia/Hypoplasia involving the skeletal musculature (53); Skeletal muscle hypertrophy (223)
